Organism: Drosophila melanogaster
Source: Gene Ontology annotations
Aspect: biological process
Evidence codes: IMP mutant phenotype

Genes annotated directly (1):
- CG2120 (uncharacterized protein): involved in, IMP PMID:39422654

GO term: positive regulation of male mating behavior
Any process that activates or increases the frequency, rate or extent of male mating behavior.
Identifier: GO:1902437
Synonyms: up regulation of male mating behavior; up-regulation of male mating behavior; upregulation of male mating behavior
Parent terms: is a positive regulation of behavior; is a regulation of male mating behavior; is a positive regulation of reproductive process
Regulates: positively regulates male mating behavior
